Cell type: Tuft cells, Intestine
Species: Mus musculus
Database: singleCellBase
Papers: Ketone body signaling mediates intestinal stem cell homeostasis and adaptation to diet | Single-cell RNA sequencing analysis reveals alginate oligosaccharides preventing chemotherapy-induced mucositis | Phenotypic landscape of intestinal organoid regeneration
Tissue: Intestine

Markers, PMID 31442404 (5):
- Alox5ap (arachidonate 5-lipoxygenase activating protein)
- Cd24a (CD24a antigen)
- Dclk1 (doublecortin-like kinase 1)
- Irag2 (inositol 1,4,5-triphosphate receptor associated 2)
- Ltc4s (leukotriene C4 synthase)

Markers, PMID 31900405 (1):
Rac2

Markers, PMID 33029001 (4):
Dclk1, Gfi1b, Il25, Trpm5
